# establishment of ommatidial planar polarity (GO:0042067)

Organism: Drosophila melanogaster
Source: FlyEnrichr library GO Biological Process GeneRIF
Set type: genes linked to the term through PubMed papers that mention both

Genes (9):
fj, salm, ec, salr, fz, Wnt4, dsh, pk, sca
